Organism: Homo sapiens
Source: Probes & Drugs

Targets (4):
- CXCR4 (C-X-C motif chemokine receptor 4): antagonist; biochemical pActivity 7.64; cellular pActivity 7.32
- CYP2D6 (cytochrome P450 family 2 subfamily D member 6 (gene/pseudogene)): biochemical pActivity 5.17
- CYP3A4 (cytochrome P450 family 3 subfamily A member 4): biochemical pActivity 5.41
- KCNH2 (potassium voltage-gated channel subfamily H member 2): cellular pActivity 5.07

Compound: isothiourea-1a
